Mammarenavirus caliense: curated Gene Ontology annotations
Source: UniProt-GOA
Evidence codes: ISS sequence or structural similarity

RNA-templated viral transcription (biological process, GO:0039696)
- N (Nucleoprotein): involved in, ISS

negative stranded viral RNA replication (biological process, GO:0039689)
- N: involved in, ISS
